Phenotype: muscle cell of lateral transverse muscle 3
Species: Drosophila melanogaster
Database: FlyBase phenotype annotations (phenotypic class, or the anatomical structure affected)
Description: Any muscle cell (FBbt:00005074) that is part of some lateral transverse muscle 3 (FBbt:00059145).
Identifier: FBbt:00110268
Synonyms: LT3 muscle cell
Parent terms: is a lateral transverse muscle cell; part of lateral transverse muscle 3
Child terms with annotated genes: muscle cell of mesothoracic lateral transverse muscle 3 (1); muscle cell of metathoracic lateral transverse muscle 3 (1); muscle cell of A1-7 lateral transverse muscle 3 (6)

Genes whose perturbation gives this phenotype (1):
- hoip (hoi-polloi): hoip<1> (embryonic stage) PMID:26293307

Further genes annotated to more specific terms (6):
- ap (apterous)
- cdm (cadmus)
- Dr (Drop)
- drl (derailed)
- insc (inscuteable)
- pon (partner of numb)
